Miscanthus sinensis: curated Gene Ontology annotations
Source: UniProt-GOA
Evidence codes: ISS sequence or structural similarity

plant-type cell wall (cellular component, GO:0009505)
- CDT1 (Protein CADMIUM TOLERANCE 1): located in, ISS

plasma membrane (cellular component, GO:0005886)
- CDT1: located in, ISS

cellular detoxification (biological process, GO:1990748)
- CDT1: involved in, ISS

detoxification of cadmium ion (biological process, GO:0071585)
- CDT1: involved in, ISS

detoxification of copper ion (biological process, GO:0010273)
- CDT1: involved in, ISS

metal ion binding (molecular function, GO:0046872)
- CDT1: enables, ISS

metal ion sequestering activity (molecular function, GO:0140487)
- CDT1: enables, ISS
